NEK11 (NIMA related kinase 11)
Homo sapiens, KEA3, prePPI library

Content: binding partners predicted by PrePPI

Interacting proteins (383):
ERBB4, EIF2AK1, DRC8, PPP1CC, CHUK, CDKN2A, HIPK3, RET, SPEG, PRKX, TP53BP1, LYN, BCL3, PSMD10, CD28, MELK, MAK, SRPK3, MAPK7, DAPK2, WNK2, CHEK1, CUL3, PDPK1, SGK1,
PRKAR2B, PRKACA, NEK9, CCNA1, CDK6, FZR1, CDK5R2, ATM, CDK5, PLK4, AKT3, TRRAP, CILK1, SUMO2, DCLK2, HERC2, STK24, NEK5, MAP3K20, CCND2, CEP63, RPS6KB1, UHMK1, PPP2R5C, NEK8,
GNA14, YWHAE, HSP90AB1, RAD23B, PARP1, RPS6KA6, BMX, DYRK1B, DGKZ, TSSK2, PRKG1, CDK4, ERN1, CDC23, SRPK1, PLK5, TLK1, PRKCA, SIK1, LATS1, STK17A, RAD51, BTRC, PRKCD, FYN,
MSH2, PSKH2, MAPKAPK5, SQSTM1, GRB2, MARK3, TSSK1B, MAP3K5, CCNE1, CDK1, FANK1, PRKAA1, PRKD3, PRKCE, MAP3K1, DTL, MAP4K3, IFT57, GIT1, MAP3K11, PRKCI, PML, MAPRE1, MRE11, MAPK3,
ALK, DLG1, VRK1, MAP2K6, MAP4K5, MAP2K3, BRAF, SGK2, PAK1, STK26, CAMK2D, KIF3C, MKNK2, MAPK8, VAV3, FBXO31, HDAC2, SUMO1, POLD3, RINT1, CCNF, YWHAH, AKT1, STK3, CCND3,
PPFIA4, IKBKB, MYLK2, IGF1R, CSNK1E, JAK3, STK35, CAMKK2, CFAP43, CCNT2, ULK4, CHEK2, RPS6KA2, LIMK2, TIPIN, CSNK1A1, NEK11, CDK10, NEK7, ILK, MARK2, CCNG1, MASTL, MMS19, CDK2,
TNK2, ITK, SIK3, NIM1K, CDK5R1, UBD, GNB1, ULK3, HSP90AA1, CDKL2, SIRT1, NPM1, CD44, ERBB3, ULK2, XPC, APC, CDK13, TFAP4, SMAD3, MAPK13, PRKACB, PTK2B, PRKG2, TTK,
TAOK2, ABL2, RIPK1, TLK2, SCYL2, CIDEB, CDC14B, KIF3A, CGREF1, MDC1, INSR, RIPK3, BUB1B, PRKD1, IKBKE, TRIO, KALRN, HSPA1L, RPS6KA4, HIPK2, DAPK1, SLK, RAD50, CCNA2, BRCA1,
MDM2, RBBP4, TSSK6, BARD1, PRKCB, CAMKK1, AURKA, GRK4, MACF1, DZANK1, NEK3, PRKCQ, RAF1, RPS6KA3, TPR, MAP3K8, PKN3, TRIB2, CSNK1D, TESK1, RIPK2, NEK10, CDC42BPG, HIPK1, ULK1,
ATR, DAPK3, L3MBTL1, SRC, ARRB2, CETN2, NEK2, PRKAA2, PHKG2, PTK2, PAK2, EFCAB7, MARK4, MAPK11, NEK4, PTPN11, STK32C, AIFM1, TSSK4, IQUB, CDC16, RPS6KA5, RPL24, PLK3, PRKACG,
CDK8, RB1, MYC, CDK19, CDKN1A, GSK3B, STAT1, BTK, MAD2L1, DYRK1A, MYLK, CAMK2G, PRKD2, DCLK1, LIMK1, CCNO, PRKAR2A, MAP2K1, CSNK2A3, CUL4A, CCNB1, PKN1, TAOK1, MYO3A, GRK5,
CCNG2, SRPK2, MAP2K7, PIK3R4, PRKCG, SGK3, ERBB2, MAPRE3, EGFR, MAP3K2, H2AX, TP53, CCNE2, ABL1, MAPK15, PHIP, TRIB3, MAP3K12, DYRK2, OXSR1, MAPK10, RPS6KA1, CUL1, PKN2, SNRK,
HDAC1, IRAK1, FGFR2, MAP3K3, PAK6, USP10, TGFBR1, CAMK2A, MAP3K7, MAP2K2, CDK20, MARK1, UACA, STK36, EFCAB6, AKT2, STK11, CDK9, NRBP1, TP73, LATS2, CDKL3, YWHAQ, TRIB1, RUNX1T1,
TERF1, NEK6, BUB1, STAT3, PHKG1, WNK4, CCNT1, SPTAN1, UIMC1, CCNY, MAP3K4, PDGFRB, NUAK1, MAP3K19, GRK2, APP, CDKN2B, PLK1, BUB3, CCNK, NRK, MAP4K1, MAPK1, RPS6, CAMK1,
CSNK2A2, NBN, MAPK6, RPS6KB2, CSNK2A1, TOP2A, CAMK2B, AURKC, VCP, SIK2, STK25, YWHAZ, YWHAG, JAK1, CABLES2, JAK2, BRSK1, MAPK14, PRKCZ, PAK3, CCND1, STK4, MAP3K10, BLM, NEK1,
MAP3K13, CDK7, COBL, MSH6, MAPK12, LTK, BMPR1B, SFN
